Organism: Xenopus tropicalis
Source: Gene Ontology annotations
Aspect: biological process
Evidence codes: IEA electronic annotation; ISS sequence or structural similarity

Genes annotated directly (2):
- taf3 (TATA-box binding protein associated factor 3): acts upstream of or within, IEA
- hapstr1 (HUWE1 associated protein modifying stress responses): acts upstream of or within, ISS

Further genes annotated to more specific terms (2):
bcl2l12, triap1

GO term: negative regulation of signal transduction by p53 class mediator
Any process that stops, prevents or reduces the frequency, rate or extent of signal transduction by p53 class mediator.
Identifier: GO:1901797
Synonyms: down regulation of signal transduction by p53 class mediator; down-regulation of signal transduction by p53 class mediator; downregulation of signal transduction by p53 class mediator
Parent terms: is a regulation of signal transduction by p53 class mediator; is a negative regulation of intracellular signal transduction
Regulates: negatively regulates signal transduction by p53 class mediator
Child terms with annotated genes: negative regulation of intrinsic apoptotic signaling pathway by p53 class mediator (2)
